Chlorpromazine hydrochloride
Homo sapiens, Enrichr library DSigDB

Set type: genes related to a drug: targets, kinase assay hits, perturbation signatures and literature links
Resource: http://tanlab.ucdenver.edu/DSigDB/DSigDBv1.0/

Genes (32):
APAF1 AR ATXN2 BAZ2B CHRM1 CHRM4 CHRM5 CYP1A2 CYP2C19 DRD1 DRD2 DRD3 DRD4 EHMT2 GFER HTR1E HTR2A IDH1 KCNH2 KDM4A MAP4K2 MDM2 MDM4 MLLT3 MPHOSPH8
NR1H4 NR1I2 PPARD PPARG PTBP1 RAD52 TP53
